# type i transforming growth factor beta receptor binding

Organism: Homo sapiens
Source: Harmonizome dataset GO Molecular Function Annotations
Set type: molecular function
Association: gene-molecular function associations from curated gene annotations
Measurement: association by literature curation

Interacting selectively and non-covalently with a type I transforming growth factor beta receptor. (Gene Ontology, GO_0034713)

Genes (9):
TGFBR2, TGFB3, SMAD6, SMAD2, FKBP1A, SNX25, ENG, SMAD7, TGFB1

Link: http://amigo.geneontology.org/amigo/term/GO:0034713
